Organism: Homo sapiens
Source: Enrichr library ARCHS4 TFs Coexp
Set type: genes whose expression correlates most with the named gene across public RNA-seq samples
Resource: http://amp.pharm.mssm.edu/archs4

Genes (299):
MPLKIP, CA5A, ZNF829, ZNF670-ZNF695, KCNJ5, GEMIN6, RP11-153M7.3, ORC4, TEX9, DHODH, ZNF891, C12orf60, ZNF726, GABPB2, CA5B, PCDHA4, DMAC2L, NOS2P3, TRIM73, ZKSCAN7, TMEM212, CYSLTR1, PTGR2, TMEM116, TPTE2P2,
OR7D2, FAM228B, NUGGC, RP5-1000K24.2, RP11-820K3.3, KCNE4, AC110926.4, GTF2IRD2, USHBP1, PPP5D1P, ASPA, BAZ2B, CABP4, CYP3A43, ALG11, CFAP74, POU5F2, RP11-484L7.2, ZNF527, RP11-566K19.12, ZNF674, TLCD2, PLA2G4C, ZBTB25, LRRC49,
FSIP2, NPAP1, RP11-74M13.4, ZNF70, HOGA1, AC016712.1, GTF2IP7, MOGAT3, OLA1P2, ZNF347, CCDC30, SPIRE2, DYNAP, TMEM68, ZNF506, AP006285.1, ZNF283, SPATA6L, AL354828.2, GLRA1, ZC3H11D, AMD1P4, AP4S1, ZKSCAN3, LRMDA,
AL023806.1, SLC25A34, CCDC144A, P2RX5-TAX1BP3, ZBTB8A, HMGN2P46, OPHN1, CFAP69, MORN3, AP006285.2, CCNB3P1, ACOT11, RP11-44F14.1, PCDHA9, CCDC38, LRP2BP, ASB3, PDCD6IPP2, VENTXP4, CHRNA7, ZNF442, WHAMMP3, SLC35E3, ZBTB8B, MTCO1P25,
LDHAL6CP, CRYBB2P1, GSG1, CTC-281F24.3, RP4-701O16.5, CNKSR3, HCAR1, LCN15, RP11-286N22.8, SFXN2, AP005901.1, FAM153CP, C2orf92, ZNF37BP, CCDC90B, LLNLF-187D8.1, SLC30A2, LINC03042, ABRAXAS1, PCDHGA6, XKR9, RPS4XP5, FBXL20, PKD1L2, MGAT4C,
KIR3DX1, ZNF793, PDE11A, PGBD4, YWHAQP5, KCTD19, MRPS17P1, CHRNB4, ZNF766, ZNF333, LRRC74B, C12orf76, PEX26, RGPD5, FER1L5, AC156455.2, KRT42P, TMC2, TMEM192, RP11-536C10.3, ABCA9, NXNL2, MCF2L2, RP11-111M22.2, LYRM2,
POLN, PLEKHD1, MDS2, CYP46A1, TCTN2, AL365202.1, TLL2, RAD51D, CFAP92, LINC02898, RP11-270M14.1, ZNF713, XPNPEP3, ADGRD2, NICN1, ZC3H8, KCNV1, IZUMO1, ZNF519, DLEU1, PDE4C, LHFPL5, CEACAM22P, EFCAB12, TCEANC2,
GALR1, HELB, RP11-386I23.1, AKR1B15, SLC27A5, GSTO2, ZNF99, METTL2B, GYG2P1, PAAF1, MAS1, RP11-480I12.9, ZNF8, HNRNPA1P54, ATP1A4, KIAA2012, ABC7-42404400C24.1, GLIPR1L2, RNF125, METTL6, WTIP, ZNF850, EFCAB3, RAD52, TMEM78,
TSLIG3C, TMEM105, ZNF716, HTR3B, HLA-L, FBXW10, F2RL3, C2orf81, ZNF969P, HTN1, LRRC36, STRC, CTD-2245F17.3, GPR137C, KIF6, OPRM1, RP11-570L14.1, CATIP, CYB5R5, LYRM7, CCDC122, ZNF471, ZNF273, EPPIN, IFT20,
CFAP97D1, ADAMTSL3, INTU, AL049794.1, EFCAB11, ZYG11A, ZNF774, HMGB1P39, HERC2P5, CTD-2521M24.4, SLC25A16, ZDHHC15, GUSBP2, AC008072.1, DELEC1, MKRN9P, LINC02210, SLC14A2, OR11A1, RNFT2, TTC22, BNIP3P28, STPG1, ZNF396, MRLN,
TOGARAM2, CHST12, RP11-749H20.3, C1orf167, INO80C, DZANK1, MYCBPAP, ZNF169, OLA1P3, XKR4, ABCB9, ZNF667, RP11-266L9.1, C4orf36, RP11-586D19.1, ACKR2, HYKK, SSTR2, LRRC74BNL, AGBL4, RP11-15G8.1, PRR19, ZNF382, KB-1980E6.2, TMEM213,
CATSPERG, ZNF665, HERC2P8, L2HGDH, FAM221A, NPFFR1, ABCC9, TCF23, ZNF556, IZUMO2, TVP23C, ZNF26, FOXL2NB, SLFN12L, RP11-646I6.3, CNEP1R1, TTC7B, RP11-455G16.1, PCDHB1, SLC9A4, AC073065.3, ZNF814, TRAPPC2, TCAF2

Gene set: ZNF345 human tf ARCHS4 coexpression
